Organism: Canis lupus familiaris
Source: Gene Ontology annotations
Aspect: cellular component
Evidence codes: IEA electronic annotation

Genes annotated directly (1):
- PRPF18 (pre-mRNA processing factor 18): part of, IEA

GO term: U2-type post-spliceosomal complex
A spliceosomal complex that is formed following the second splicing event and contains the spliced product, the excised intron, and three snRNPs, U5, U2 and U6.
Identifier: GO:0071021
Synonyms: major post-spliceosomal complex
Parent terms: is a U2-type spliceosomal complex; is a post-spliceosomal complex
